Organism: Aspergillus nidulans FGSC A4
Source: Gene Ontology annotations
Aspect: cellular component
Evidence codes: IBA biological aspect of ancestor; IEA electronic annotation

Genes annotated directly (4):
- sec13 (GTPase-activating protein SEC13): is active in, IEA
- ANIA_04547 (coatomer subunit gamma): is active in, IEA
- sec24: is active in, IBA; IEA
- sar1 (Arf family GTPase sarA): is active in, IBA | located in, IEA

Genes annotated directly: is active in, IBA (4):
- ANIA_03080 (Sec23/Sec24 family protein)
- sec16 (COPII coat assembly protein SEC16)
- sec23 (GTPase-activating protein SEC23)
- sec31 (protein sec31)

GO term: endoplasmic reticulum exit site
An endoplasmic reticulum part at which COPII-coated vesicles are produced.
Identifier: GO:0070971
Synonyms: ER exit site; transitional ER
Parent terms: is a cellular anatomical structure; part of endoplasmic reticulum
